# methionyl-tRNA aminoacylation

Organism: Bos taurus
Source: Gene Ontology annotations
Aspect: biological process
Evidence codes: IBA biological aspect of ancestor; IEA electronic annotation; ISS sequence or structural similarity

The process of coupling methionine to methionyl-tRNA, catalyzed by methionyl-tRNA synthetase. The methionyl-tRNA synthetase is a class-I synthetase. The activated amino acid is transferred to the 2'-OH group of a methionine-accetping tRNA. The 2'-O-aminoacyl-tRNA will ultimately migrate to the 3' position via transesterification.

Genes annotated directly (2):
- MARS2 (methionyl-tRNA synthetase 2, mitochondrial): involved in, IEA; IBA
- MARS1 (methionyl-tRNA synthetase 1): involved in, IEA; ISS; IBA

Identifier: GO:0006431
Parent terms: is a tRNA aminoacylation for protein translation
